# hsa-miR-4802-3p

Organism: Homo sapiens
Source: Harmonizome dataset TargetScan Predicted Nonconserved microRNA Targets
Set type: microRNA
Association: target gene-microRNA associations predicted using nonconserved miRNA seed sequences
Measurement: association by computational motif search

Genes (411):
VBP1 LACC1 LRRFIP1 VSIG10 KRT20 C6orf118 PABIR1 FAM227B SH3BGRL2 DOP1B HS3ST5 PCDH18 ZNF428 BUB1 ZDHHC15 CADPS LDHB DRC11 IFNA21 CFAP300 KCTD18 DNAJB1 NOLC1 MTCP1 PHF19
CTDSPL2 KRTAP4-12 RHOJ MMP25 ZCRB1 ANKRD34C FECH GPR174 PTPRR SPACDR SLC13A1 EPB41L4B AKTIP VPS35 TDRD10 DIAPH3 FAM216A ZFP36L2 PGAP1 ATOSA ELK4 DPH6 CDC42SE1 NFX1 CREBL2
SLC26A2 GPR171 ATP6V1D ZNF714 PLEKHG7 BMERB1 ARGFX TBK1 NAAA MTMR6 HERC3 PHACTR4 SLC9A2 FAM228A MAGI2 MIR646HG PFKFB2 S100Z DHTKD1 EXT2 MYT1L MTM1 FANCD2OS MSRB3 PML
THSD7B TMX3 ZBTB1 NBPF15 RPTOR ADGRF3 ADRB2 SGO1 LYRM7 GAPVD1 IL7 U2SURP LGR6 CD86 CCBE1 STAC ZNF90 MATCAP2 CHCHD4 NDST3 TCF7 ACVR2B CCDC169-SOHLH2 KIF5C NRXN1
KLHL30 HOMER1 XG SRP9 APBA2 HTR3E SLC34A1 TNFSF10 CBLL1 PRRC2B SOHLH2 ZP4 RAB27B ERRFI1 CSF2RB RASAL2 ASB4 SLC31A1 PAQR3 PRKN GPNMB DACH1 ARL5B ANKRD34B CRLF3
TSPAN2 CCL4L1 PTGDR2 CXCL13 SV2B ZFYVE28 MKI67 ZRANB3 TRAK1 STEEP1 AFMID MYOG AFF1 CCL4L2 UBE2A ZFYVE9 ANP32B GABBR1 GABARAPL1 CAPN9 TMTC2 IMPACT NEK4 BCAS1 NRG4
SCP2 FUBP1 ZNF696 HOXA13 SLC2A13 LIN54 CAST ZNF540 PRUNE1 PDCD7 CHEK1 TRDMT1 BCAR3 GJA1 CD5L RSAD1 TRAPPC13 GINS3 ZXDB ATP6V1C2 TPX2 ANAPC7 PCDH10 MAN2B2 HSDL2
MIB1 PCDHA8 PCDHA6 DNAJB6 PCDHA7 PCDHA5 PCDHA4 NAGA NECAP2 PCDHA1 UBE2QL1 CMAS ADAMTS15 MBNL3 ZEB2 PCDHA9 PCDHA2 PCDHA3 ARF3 RUFY2 PCDHAC2 PCDHAC1 KLHL13 PCDHA13 ANXA4
KANSL1 PCDHA12 TP63 ASTN2 NMI PCDHA11 WDHD1 TRIM4 PCDHA10 LSM8 ADSS2 SLC25A12 RAB11A KCNRG SLC35G1 DHCR7 NEMP2 FAM135A EPPIN CCPG1 ARMCX5 PTP4A1 WDFY3 CNTF MSN
RPP14 LAMP2 SGK3 LYPLAL1 SPAG9 TMEM65 TTLL4 SLC28A3 C8orf44-SGK3 MICOS10 SEC61A1 DACT3 GUCY1B1 OCLN UTRN CLEC4E MYD88 FRMD6 PLSCR3 LMO7 GUCY1A2 CASP2 TIFA NFIB PRR5L
NCOA7 OXR1 MTTP HTR1F EML4 WASF1 CABP5 TAF2 RNF125 RNF19A ZNF585B GOLT1B PGCKA1 PTPRQ ZNF12 PTPRM CLDN7 TRIM68 CYTIP TAS2R5 RNF150 SRSF6 JAK2 LHFPL6 MACROH2A2
MYCT1 CEP19 TUFT1 ZNF695 POP4 RNASE6 EDC4 PRELID2 CDKL2 GPC2 TPMT SCN1A ATP1B1 NPY5R PRKCB ERBB4 MOXD1 PARVB GCNT2 TCEAL8 FSHR ARHGAP40 TEFM MARS2 UFL1
MAP10 COPS4 FAM133A TRIP11 TNFSF13B PSG5 NAIP PRR18 NHSL1 MUC7 PRRG4 STAU1 SNAI2 FIGNL1 ADAMTS18 GNG2 CCDC88A DISC1 ADAMTS1 TTC33 CCT6A CASC3 LUC7L3 SLC25A40 BACH1
BORA OLFM4 RNASE3 RUFY3 TCN1 FCGR2B METTL2A SIGLEC8 RUNDC3B OR11A1 POU3F2 ECPAS METTL2B RIMBP2 TRIM6-TRIM34 IDS C10orf90 PIK3C2A SH2D1A CMTM4 SCFD2 FGGY PAPLN TRIM34 ARG1
RNF213 NEMP1 RAG1 RTL3 ALMS1 MYO9A ANKRD27 SLC26A6 GRB10 DSC1 GEN1 MTCL1 CTIF MYLK4 SRSF7 CD109 KIF14 GTF2H3 GRM6 ZPBP2 ASCC1 F3 GTF3C3 DPYSL4 RRAGD
SPON2 SHISA9 CSRNP3 CCDC17 SLC16A12 SIK3 CERT1 LRRTM4 TMEM17 CYB561D2 PGK1 CHMP3 ZBTB38 ARHGEF28 ALG2 RPL32 ZBTB9 SYPL1 EDA WWC2 NMD3 RIMS2 ZMIZ1 OCRL PIP4K2C
S1PR1 ADGRF5 SPC25 CALHM4 PAM DIRAS3 RNF103-CHMP3 FGF1 DOLPP1 SERPINE3 REG3G

Link: http://www.targetscan.org/cgi-bin/targetscan/vert_70/targetscan.cgi?mirg=hsa-miR-4802-3p
